# Highly expressed in Fibroblast eye

Organism: Homo sapiens
Source: miEAA, Cellular miRNAome Highly expressed mature

microRNAs (9):
hsa-let-7a-5p hsa-let-7f-5p hsa-miR-100-5p hsa-miR-125b-5p hsa-miR-127-3p hsa-miR-22-3p hsa-miR-222-3p hsa-miR-92a-3p hsa-miR-99b-5p
